Organism: Danio rerio
Source: Gene Ontology annotations
Aspect: biological process
Evidence codes: IBA biological aspect of ancestor; IEA electronic annotation

Genes annotated directly (2):
- cmpk2 (cytidine/uridine monophosphate kinase 2): involved in, IEA; IBA
- dtymk (deoxythymidylate kinase (thymidylate kinase)): involved in, IEA; IBA

GO term: dTDP biosynthetic process
The chemical reactions and pathways resulting in the formation of dTDP, deoxyribosylthymine diphosphate (2'-deoxyribosylthymine5'-diphosphate).
Identifier: GO:0006233
Synonyms: dTDP anabolism; dTDP biosynthesis; dTDP formation; dTDP synthesis
Parent terms: is a pyrimidine deoxyribonucleoside diphosphate biosynthetic process; is a pyrimidine deoxyribonucleotide biosynthetic process; is a dTDP metabolic process
